Gene set: Hypertropia
Species: Homo sapiens
Database: Harmonizome dataset DISEASES Text-mining Gene-Disease Association Evidence Scores 2025
Set type: disease
Association: gene-disease associations from automated text-mining of biomedical literature
Measurement: association by text-mining

Genes (49):
KIF21A PHOX2A PRAMEF25 ROBO3 TUBB3 PRAMEF14 CYLC1 OR4L1 GOLGA8R TUBB2B COL25A1 ZNF155 FYB2 USP29 C17orf58 CANT1 SRL GOLGA8N ZACN PITHD1 SIM2 DCHS1 CHN1 UBE2U SALL4
ARHGEF1 TM2D1 C1orf141 BBS4 NBPF3 TMEM164 EFCAB7 ABCB10 BBS2 TMEM64 RAVER2 MYBPHL HOXA1 GOLGA6L2 SIM1 CACNA1A TRIM8 TOGARAM1 CYSLTR2 GPRASP2 CD300C CACHD1 MFF RS1
